GO term: endocytic vesicle
Species: Arabidopsis thaliana
Database: Gene Ontology annotations
Description: A membrane-bounded intracellular vesicle formed by invagination of the plasma membrane around an extracellular substance. Endocytic vesicles fuse with early endosomes to deliver the cargo for further sorting.
Identifier: GO:0030139
Synonyms: endocytotic transport vesicle; endocytotic vesicle
Parent terms: is a cytoplasmic vesicle
Child terms with annotated genes: endocytic vesicle membrane (4); clathrin-coated endocytic vesicle (8); phagocytic vesicle (4)
Aspect: cellular component
Evidence codes: IBA biological aspect of ancestor; IDA direct assay

Genes annotated directly (2):
- AGD1 (ARF-GAP domain 1): located in, IDA PMID:18539780
- CR4 (crinkly4): located in, IDA PMID:15772284

Genes annotated directly: is active in, IBA (5):
- ARA7 (Ras-related small GTP-binding family protein)
- RHA1
- ARA6 (Ras-related small GTP-binding family protein)
- VPS9A (Vacuolar sorting protein 9 (VPS9) domain-containing protein)
- VPS9B (vacuolar protein sorting-associated 9A-like protein)

Shown not to apply (1):
- REN1 (Rho GTPase activation protein (RhoGAP) with PH domain-containing protein): located in, IDA PMID:19108776

Further genes annotated to more specific terms (12):
- EXO70B2 (exocyst subunit exo70 family protein B2)
- DL3 (dynamin-like 3)
- alpha-ADR (alpha-adaptin)
- EXO70B1 (exocyst subunit exo70 family protein B1)
- AT5G46630 (Clathrin adaptor complexes medium subunit family protein)
- AT1G72100 (late embryogenesis abundant domain-containing protein / LEA domain-containing protein)
- AT5G22780 (Adaptor protein complex AP-2, alpha subunit)
- AT1G03050 (ENTH/ANTH/VHS superfamily protein)
- AT4G02650 (ENTH/ANTH/VHS superfamily protein)
- DL1 (dynamin-like protein)
- EXO70H1 (exocyst subunit exo70 family protein H1)
- AT1G47830 (SNARE-like superfamily protein)
